Transcription factor: ZIC3 (Zic family zinc finger 3)
Species: Homo sapiens
Database: ChEA3 tissue library, liver
Content: genes co-expressed with the factor in samples of this tissue

Co-expressed genes (300):
VRTN, IGLON5, CRB2, SYTL5, SYT6, SALL4, HOXB1, TYRO3, PCDH8, ACTC1, LAMA1, RPRM, SALL3, MSGN1, TMEM88, GPC3, BRSK1, IL36G, BCORL1, LLGL1, IGSF3, CDX2, PTPN5, PLPPR3, CTD-2224J9.8,
VANGL2, JADE3, CCKBR, H2AP, IHH, HAPLN1, NR6A1, OTX2, PODXL, TLN2, KDM5C, UBA1, HEPH, BIN1, PRKCSH, TRIM71, HAND1, ALPK3, PGF, TUB, NINL, GAL3ST3, PKDCC, ZMYM3, PITX2,
ZSCAN10, AC078899.3, TOP3B, OR4E1, CTB-167G5.7, HAVCR1, SMIM10L2A, TRIM6, COL4A6, HS6ST2, GRIP1, GJA1, GPR20, IGSF1, ZNF761, CASK, AFP, SCAP, SOAT2, TMEM229A, HNRNPA1P27, LIN28A, ZNF614, ZNF516, PI4KAP2,
OTUD5, GRIPAP1, RCC2P6, PDIA4, APBB1, LMTK3, MYH10, FBN3, NECTIN2, RP11-751L19.1, MID1IP1, NLRP2, HSP90B1, SELENOV, ALK, HIC2, CDK16, VAT1, PLEKHH1, DNMT3B, SLC7A6, CD24P4, RAB15, BMP2, SLC4A8,
AK4, DPPA3, CCDC183, IGF2BP1, FAM220CP, NFRKB, DNAH2, SLC1A3, APLP2, KLHL13, MEGF8, MANF, HSPA5, CXCL17, DSP, ARID3B, ATP2A2, CNOT3, FLRT3, GBF1, UNC93A, SLC2A7, PSKH2, DOCK3, MAGED4B,
GVINP2, PWWP3B, PDIA6, CALR, MYO3A, CIB2, MOSPD1, STX3, RBM10, PRSS46P, SLC35A2, COL4A5, RCBTB1, DNM1P50, USP11, MS4A18, S100A13, U2AF2, LGI4, GNRH2, CRELD1, TSPYL2, RP11-435I10.3, VCAN, ASXL1,
B4GALT6, HYOU1, MOGS, WFIKKN1, SLC26A11, MAP3K9, PTCH1, UBQLN4, COL26A1, CPSF1, RFX6, AC226119.4, HNRNPA0, TCF7L1, GGA3, PTPN13, ENPP7P9, CTSV, EBF4, RRBP1, AFDN, HOOK3, FGD1, TMEFF1, DAGLA,
UNC13C, DOK4, SACK1F, NAALAD2, CCDC120, RS1, RPAP1, SLC9A7, P2RY6, DNAJB11, NISCH, CAPN12, SEMA6A, ATXN7L3, CASKIN1, SLC25A29, ENTREP2, SKP2, MYRF, AP3D1, ESRP1, RP11-366M4.14, ZBTB40, ADCY6, TPM3P9,
GFPT1, SLC7A3, ITLN2, SMARCA1, SURF4, GOLGA3, ANKS1A, MAGED1, CLSTN3, FOXP4, FLRT2, CUL7, PDIA3, RP11-560L11.1, OR8Q1P, CEACAM19, SLC25A36, F11R, CFC1, ZNF826P, TFE3, SUPT5H, MSTO1, DUSP13B, PLXNA3,
LIG3, AKAP17A, GOLM1, LAMA5, SPINT1, TBL1X, CACHD1, RPL7P1, KMT5C, ATP8B2, KCND1, GGT3P, GDF3, CTD-2331H12.5, CRELD2, IGDCC4, INPP5F, MIA-RAB4B, ASIC2, TMEM94, FLII, GGTLC5P, CGN, CYMP, SPINK1,
DVL3, OCLN, SALL2, RP5-1187M17.10, HNRNPA1P64, RAB11FIP4, F2RL1, MBD1, HTR1E, TRNP1, PARM1, ST8SIA2, SLC39A2, GAS2L1P2, PACSIN2, VN1R51P, ATP7B, ZNF165, CATSPERG, TOP6BL, OCRL, ACIN1, ZNF204P, STT3A, RP11-420K14.1,
NHS, DIPK1B, DRD2, PTPN23, ZNF607, ZSCAN12P1, LAMC1, CCDC93, EPHB3, CELSR3, ITM2C, MAST2, BCL9, OR7E35P, MAGEB17, PHF8, CANX, SCMH1, CLDN18, PKN3, ZNF160, OOSP2, BICRA, TMED9, NEU1
